Organism: Caenorhabditis elegans
Source: TFLink, small- and large-scale evidence

Targets (4):
cox-6A, cox-6B, dnj-9, mrps-7

Transcription factor: alr-1 (Homeobox ARX homolog alr-1)
